# Parkinson's disease 15

Organism: Drosophila melanogaster
Source: Alliance of Genome Resources disease annotations

An early-onset Parkinson's disease that has material basis in mutation in the FBXO7 gene on chromosome 22q12.3.

Associated genes (1):
- ntc (nutcracker): implicated, CEA (Df(3L)Exel6097|ntc<ms771>) PMID:37535686; CEA (P{UAS-ntc.HA}unspecified) PMID:27936908; CEA (P{TRiP.JF01331}unspecified) PMID:27936908; 1 more

Identifier: DOID:0060372
Synonyms: autosomal recessive early-onset Parkinson's disease 15; autosomal recessive early-onset Parkinson disease 15; pallido-pyramidal disease; pallido-pyramidal syndrome; pallidopyramidal syndrome; PARK15
Parent terms: is a autosomal recessive disease; is a early-onset Parkinson's disease; is a syndrome; is a blepharospasm
